# Fus

Organism: Mus musculus
Source: miEAA, NPInter mature

microRNAs (18):
- mmu-miR-10a-3p
- mmu-miR-10b-3p
- mmu-miR-125a-3p
- mmu-miR-125b-2-3p
- mmu-miR-130a-3p
- mmu-miR-130b-3p
- mmu-miR-181c-5p
- mmu-miR-1905
- mmu-miR-1948-3p
- mmu-miR-224-5p
- mmu-miR-301a-3p
- mmu-miR-301b-3p
- mmu-miR-335-3p
- mmu-miR-351-5p
- mmu-miR-377-3p
- mmu-miR-669b-5p
- mmu-miR-721
- mmu-miR-876-3p
